Organism: Homo sapiens
Source: Harmonizome dataset NURSA Protein Complexes
Set type: protein complex
Association: protein-protein complex associations by identification of protein in complex recovered using IP-MS
Measurement: protein complex by immuno-precipitation followed by mass spectrometry

Genes (183):
ACOT7, ACTC1, ACTG2, ACTL6A, ADSS2, ANLN, API5, BHLHE40, BLM, C4B, CBX8, CCAR2, CCNC, CCT2, CCT4, CCT6A, CCT7, CDK19, CDK8, CHD4, CKAP5, CLASP1, CLASP2, CNOT1, CNOT12,
CNOT9, CTNND1, DBF4, DDX17, DDX39A, DDX46, DDX5, DIDO1, DLST, DMBX1, DNM2, DROSHA, DSP, DYNLL1, DYNLL2, EEF1A1, EEF1A2, EIF4A2, ELOB, ELOC, FLII, GCN1, GSDME, GTF2I, HCFC1,
HDAC1, HLTF, HNRNPK, HNRNPM, HNRNPU, HSP90AA1, HSP90AB1, HSPA1B, HSPA1L, HSPA2, HSPA4L, HSPA5, HSPA6, HSPA8, HSPB1, INTS1, IQGAP1, KIF11, KIF22, KIF23, KIFC1, LDB1, LMNA, LRRFIP1, LRRFIP2,
MAD1L1, MATR3, MED1, MED10, MED11, MED12, MED13, MED13L, MED14, MED15, MED16, MED17, MED18, MED20, MED21, MED22, MED23, MED24, MED25, MED27, MED28, MED29, MED30, MED31, MED4,
MED6, MED7, MED8, MED9, MEF2A, MEF2C, MSH6, MTA3, MTBP, NACC1, NACC2, NELFB, NOLC1, NPM1, NUMA1, OGDH, PARP1, PCBP1, PCBP2, PDCD10, PHYH, PIAS2, PSME3, PTBP1, PTOV1,
RACGAP1, RAD50, RANBP2, RANGAP1, RAVER1, RBBP7, REV1, RFC3, RFC5, RIF1, RPS27A, RUVBL1, RUVBL2, SCAF8, SF3B3, SMARCA4, SMARCA5, SMC1A, SNRNP200, SNRNP70, SNRPA, SNRPD1, SNRPD3, SNRPE, SNRPF,
SNRPG, SNRPN, SP1, SSBP3, SSBP4, SUPT20H, SYMPK, TARDBP, TBL1XR1, TCOF1, THAP3, TICRR, TOP2A, TOP2B, TPR, TPX2, TRIM28, TRIP13, TRRAP, TUBA1B, TUBA1C, TUBA3E, TUBB, TUBB2A, TUBB4B,
TUBB6, TUBB7P, U2AF1, VIM, WDHD1, WIZ, WRNIP1, XPO1

Gene set: BL6423 (CCNC)
